Organism: Homo sapiens
Source: DSigDB
Evidence: PubChem bioassay activity

Targets (1):
- TDP1 (tyrosyl-DNA phosphodiesterase 1): Potency 14.581 uM

Compound: MLS003171503
